Organism: Homo sapiens
Source: miEAA, NPInter precursor

microRNAs (2):
hsa-mir-26a-1 hsa-mir-320a

microRNA set: CPEB3
